Compound: ZEARALENONE
Species: Homo sapiens
Database: DSigDB
Evidence: ChEMBL activity

Targets (7):
- ALDH1A1 (aldehyde dehydrogenase 1 family member A1): Potency 14988.9 nM; Potency 14125.4 nM
- ATAD5 (ATPase family AAA domain containing 5): Potency 20596.2 nM
- CYP3A4 (cytochrome P450 family 3 subfamily A member 4): Potency 316.2 nM; Potency 398.1 nM
- HPGD (15-hydroxyprostaglandin dehydrogenase): Potency 14125.4 nM; Potency 11220.2 nM
- HSP90AA1 (heat shock protein 90 alpha family class A member 1): IC50 2402.0 nM
- HSP90AB1 (heat shock protein 90 alpha family class B member 1): IC50 2402.0 nM
- PTK2B (protein tyrosine kinase 2 beta): IC50 6922.0 nM
